proteasomal ubiquitin-independent protein catabolic process (GO:0010499)
Mus musculus, miEAA, GO Annotations indirect mature

microRNAs (11):
mmu-let-7b-5p, mmu-miR-15a-5p, mmu-miR-17-5p, mmu-miR-19b-3p, mmu-miR-223-3p, mmu-miR-301b-3p, mmu-miR-30e-5p, mmu-miR-340-5p, mmu-miR-7b-5p, mmu-miR-9-5p, mmu-miR-93-5p
